Human Inh L1-2 PVALB CDK20
Homo sapiens, Enrichr library Allen Brain Atlas 10x scRNA 2021

Set type: marker genes of a cell type
Resource: https://portal.brain-map.org/

Up-regulated or higher (71):
- AMOTL1 (angiomotin like 1)
- ARL17B (ARF like GTPase 17B)
- ARL6 (ARF like GTPase 6)
- ATN1 (atrophin 1)
- ATP10D (ATPase phospholipid transporting 10D (putative))
- CFAP97 (cilia and flagella associated protein 97)
- CTSA (cathepsin A)
- CTSL (cathepsin L)
- CYFIP1 (cytoplasmic FMR1 interacting protein 1)
- DECR1 (2,4-dienoyl-CoA reductase 1)
- DENND2B (DENN domain containing 2B)
- DIPK1B (divergent protein kinase domain 1B)
- DUSP10 (dual specificity phosphatase 10)
- EEF2K (eukaryotic elongation factor 2 kinase)
- ETS1 (ETS proto-oncogene 1, transcription factor)
- FAM174A (family with sequence similarity 174 member A)
- FAM3C (FAM3 metabolism regulating signaling molecule C)
- FGF9 (fibroblast growth factor 9)
- GNG12-AS1 (GNG12, DIRAS3 and WLS antisense RNA 1)
- GPR176 (G protein-coupled receptor 176)
- GREB1 (growth regulating estrogen receptor binding 1)
- HERPUD2 (HERPUD family member 2)
- HMGN1 (high mobility group nucleosome binding domain 1)
- HS6ST2 (heparan sulfate 6-O-sulfotransferase 2)
- IL6ST (interleukin 6 cytokine family signal transducer)
- ITPRID2 (ITPR interacting domain containing 2)
- KCNA6 (potassium voltage-gated channel subfamily A member 6)
- KLF3 (KLF transcription factor 3)
- KLF3-AS1 (KLF3 antisense RNA 1)
- KLHL12 (kelch like family member 12)
- LOC101927837
- LOC101928307
- LOC101929278 (uncharacterized LOC101929278)
- LOC105375485
- LRRC37A (leucine rich repeat containing 37A)
- MAFB (MAF bZIP transcription factor B)
- MANBA (mannosidase beta)
- MB21D2 (Mab-21 domain containing 2)
- MIDEAS (mitotic deacetylase associated SANT domain protein)
- MIPEP (mitochondrial intermediate peptidase)
- MRE11 (MRE11 double strand break repair nuclease)
- MRPS6 (mitochondrial ribosomal protein S6)
- MYO1B (myosin IB)
- NCOA3 (nuclear receptor coactivator 3)
- NEK7 (NIMA related kinase 7)
- PANX1 (pannexin 1)
- PCDH19 (protocadherin 19)
- PDCD4 (programmed cell death 4)
- PER3 (period circadian regulator 3)
- PLCH2 (phospholipase C eta 2)
- PLPP5 (phospholipid phosphatase 5)
- PLXNC1 (plexin C1)
- PPARG (peroxisome proliferator activated receptor gamma)
- PPP2R3A (protein phosphatase 2 regulatory subunit B''alpha)
- RCAN1 (regulator of calcineurin 1)
- RCBTB2 (RCC1 and BTB domain containing protein 2)
- RGS5 (regulator of G protein signaling 5)
- SEC14L1 (SEC14 like lipid binding 1)
- SLC7A8 (solute carrier family 7 member 8)
- SPTB (spectrin beta, erythrocytic)
- SRGAP2C (SLIT-ROBO Rho GTPase activating protein 2C)
- TGFBR3 (transforming growth factor beta receptor 3)
- TM2D3 (TM2 domain containing 3)
- TM6SF1 (transmembrane 6 superfamily member 1)
- TRIM8 (tripartite motif containing 8)
- TSPAN9 (tetraspanin 9)
- UBE2E1 (ubiquitin conjugating enzyme E2 E1)
- WDSUB1 (WD repeat, sterile alpha motif and U-box domain containing 1)
- ZCCHC14 (zinc finger CCHC-type containing 14)
- ZNF438 (zinc finger protein 438)
- ZNF718 (zinc finger protein 718)

Down-regulated or lower (14):
- FBXL2 (F-box and leucine rich repeat protein 2)
- CACNA1B (calcium voltage-gated channel subunit alpha1 B)
- KCNB2 (potassium voltage-gated channel subfamily B member 2)
- CACNB2 (calcium voltage-gated channel auxiliary subunit beta 2)
- CHRM3 (cholinergic receptor muscarinic 3)
- CACNA1E (calcium voltage-gated channel subunit alpha1 E)
- TXNDC16 (thioredoxin domain containing 16)
- GRID2 (glutamate ionotropic receptor delta type subunit 2)
- LOC105377567 (uncharacterized LOC105377567)
- SORCS3 (sortilin related VPS10 domain containing receptor 3)
- PRR16 (proline rich 16)
- IPCEF1 (interaction protein for cytohesin exchange factors 1)
- FLRT2 (fibronectin leucine rich transmembrane protein 2)
- GPR158 (G protein-coupled receptor 158)
